# PMC7382940-peerj-08-9530-s001.xlsx-Sheet1-Immune-down

Organism: Homo sapiens
Source: Enrichr library Rummagene signatures
Set type: gene sets mined from supplementary tables of open-access papers
Resource: https://rummagene.com/

Labelled down (356):
GATA3, IL18RAP, TNFRSF1B, GLIPR2, CYP4F22, CYP27A1, CD74, SLC28A3, IL2RB, PARVG, GPA33, CCL5, CAMK4, NPL, ITGB7, NCR1, CD244, EPSTI1, ADTRP, KIR2DS1, ITM2A, GAB3, TMEM229B, IL18R1, CLDN18,
CST7, APOL3, ITGAD, LILRA1, PVALB, APOBEC3G, SLC6A20, MYO1G, IL9R, APOBR, APOL4, SOCS1, ITGAX, SAA4, DNASE2B, APOBEC3F, KIR3DL1, PKHD1L1, PTCRA, TNFAIP3, NCF4, ASGR2, GPR132, KCNAB2, CD72,
MYO1F, PLAC8, FGD3, GZMM, IL7, CASP1, KEL, KMO, MTCL3, APOL1, CD101, HTRA4, OASL, CD8A, CCL3L1, GPM6A, SLA2, SERPINA9, EMP3, FGR, POU3F1, KIR2DL5B, NRROS, ABCB1, SLC15A3,
TTC24, CCDC141, KIR2DP1, TNIP3, FCRL6, GP1BA, CD40, GPR171, COTL1, MMP28, GZMA, SERPINB9, BIRC3, FFAR4, CD38, PLA1A, KIR3DL2, ZBTB32, BCL11B, CARMIL2, KIR2DL3, APOBEC3D, UBASH3A, PLA2G7, CD300A,
TAP1, PVRIG, SLC31A2, GPR18, TBX21, RGS9, NLRC5, LILRA2, GIMAP7, SLC6A12, MS4A14, FHAD1, IFNG, CD8B2, PRKCQ, CD1D, GPR55, CCL3, GRAP2, GBP1, IRF1, LY75-CD302, CCL4L2, MAP4K1, INPP5D,
RRAD, CFP, NTRK2, SOWAHD, SHISAL2A, IL15, LILRA3, SLC12A3, S1PR4, KLRC4-KLRK1, CR2, LILRB2, KLRK1, ART4, ANKRD22, KLRG1, TLR1, RIPOR2, TNNI2, RHOH, HVCN1, KLRC1, TRAF1, PDCD1, TEKT1,
CLEC6A, PDE6G, PTPRCAP, CTSS, KIR2DS3, LAG3, KIR3DL3, GBP3, PRF1, XCL2, CCNA1, TNFRSF13C, CORO1A, KIR2DL2, CSTA, LPAR5, TREML1, IL1A, SNX10, MEFV, SKAP1, IL2RG, TNFSF14, SLC25A53, DPYD,
IFI30, FABP3, CLEC9A, KIR2DS2, PLA2G4C, GZMH, SFTPD, UBD, KIR2DL1, RUFY4, NIBAN3, AREG, HAMP, SLC8A1, CHI3L1, SRGN, APOBEC3H, FLT3LG, AP1S2, DAPP1, SP140L, GABRP, FASLG, LILRA4, APOE,
IL33, CXCR3, LRRK2, XCL1, VPREB3, JAK3, CASP5, SH2D1B, ABI3, FAS, GZMB, CCL3L3, ARHGAP25, ASB2, ZNF683, TNFSF12, CASP4, LRRN3, LILRB5, CD8B, RASGRF1, RETN, VAV1, EREG, SLC24A4,
LY75, RASSF4, KLRC4, TBC1D10C, CD70, ACP5, MMP25, RUNX3, EMILIN2, KLRC2, IFFO1, NCR3, HLA-DMA, CD68, CD3D, LAT, SAMD9L, SUSD3, TMC8, CTSW, NTNG1, GPR25, IFI44L, EBI3, RAB33A,
KCNJ10, GMFG, HCLS1, APBB1IP, PREX1, CXCR4, DPF3, HCST, ADRB2, KIR2DL4, KIR2DS4, TMEM156, AGAP2, OSM, CD6, TSPAN32, PATL2, CDA, ERICH3, LPXN, TLR2, ZC3H12D, RAB37, GIMAP5, APOL2,
CXCR6, AICDA, LILRB1, TM6SF1, SCML4, PIGR, GBP2, DDO, LTB, ARHGAP9, CD7, CARD9, SFTPA2, PLEKHO2, NLRC3, GFI1, CD247, CCL4L1, LGALS2, KIR2DS5, DUSP2, SLFN12, SELP, JAKMIP1, HLA-DOB,
GPBAR1, FAM78A, SLFN12L, EXOC3L4, B2M, GPR82, TNF, STAT4, MCOLN2, CLIC5, TNFSF12-TNFSF13, KIR3DP1, CD96, CCRL2, KLHDC7B, MILR1, KLRD1, DOK3, RAC2, CSF2, DNASE1L3, DNAH9, PSMB9, SYNE3, IL33R,
IL4I1, ZNF804A, S100A8, KIR2DL5A, SP140, CCL4, VNN1, KIR3DS1, GNGT2, PIK3CD, SCGB3A1, ZAP70, APOC1, LILRA6, SPOCK2, NKG7, RASAL3, GHRL, CIITA, STX11, CCL18, LCK, ITPRIPL1, TPK1, SFTPA1,
STAC3, TNFAIP8, IDO1, TREML2, APOBEC3B, RP1

Study: PMC7382940
